Organism: Drosophila melanogaster
Source: GTRD 18.06
Method: at least one ChIP-seq meta-cluster of the factor in the promoter, -1000 to +100 bp from the transcription start site

Bound genes (1488):
14-3-3zeta, 5SrRNA:CR33451, 5SrRNA:CR33452, a, abd-A, Acbp1, AcCoAS, Acf, Acsl, Act5C, Acyp, Adar, Adh, Adhr, Adss, Ae2, AGO1, Ak3, Aldh, Alh, ALiX, Alp12, alpha-Est10, alpha-Man-Ia, alpha-Man-IIb,
alphaTub84B, AMPdeam, AMPKalpha, Amun, Ant2, AnxB10, AnxB11, aop, apt, aralar1, Arc1, Arc2, ArfGAP3, ArgRS-m, Arms, aru, ash2, ASPP, asRNA:CR43257, asRNA:CR43425, asRNA:CR43426, asRNA:CR43629, asRNA:CR43833, asRNA:CR43889, asRNA:CR44169,
asRNA:CR44375, asRNA:CR44429, asRNA:CR44512, asRNA:CR44866, asRNA:CR44892, asRNA:CR45108, asRNA:CR45121, asRNA:CR45132, asRNA:CR45134, asRNA:CR45143, asRNA:CR45330, asRNA:CR45612, asRNA:CR45868, asRNA:CR45891, asRNA:CR45895, asRNA:CR46055, AstC, Asx, Atg5, ATP8A, Atpalpha, ATPsynC, AttD, Atu, Atx2,
Axn, Axud1, B4, bab2, babos, Bacc, Baldspot, bark, bbx, Bcat, be, beta-Man, betaCOP, betaTub56D, bi, bin3, bip1, blot, bmm, BNIP3, bnl, boi, bol, bon, bou,
bowl, Br140, brat, brk, btd, Btk, btsz, btz, bun, bves, Bx, by, cact, Cad86C, Cad87A, CAH2, CAH7, CalpA, Cam, cana, CAP, caps, capu, caup, Cdc37,
ced-6, Cftr, CG10055, CG10300, CG10365, CG10527, CG10584, CG10660, CG10863, CG10936, CG10949, CG11034, CG11069, CG11151, CG11367, CG1142, CG11426, CG1146, CG11498, CG11523, CG11638, CG11700, CG11779, CG11825, CG11883,
CG12054, CG12128, CG12219, CG12224, CG12237, CG12290, CG12730, CG12768, CG12828, CG12863, CG12895, CG12896, CG13085, CG13185, CG13198, CG13202, CG13204, CG13252, CG13334, CG13339, CG13380, CG13484, CG13506, CG13605, CG13667,
CG13722, CG13895, CG13907, CG13917, CG13921, CG13970, CG14050, CG14053, CG14096, CG14131, CG14207, CG14223, CG14323, CG14324, CG14326, CG14434, CG14450, CG14502, CG14618, CG14756, CG14757, CG14777, CG14778, CG14830, CG14932,
CG14982, CG14990, CG15107, CG15211, CG15312, CG1532, CG15404, CG15717, CG15743, CG15771, CG1677, CG16953, CG17047, CG17068, CG17328, CG17646, CG17786, CG17816, CG17834, CG1785, CG1806, CG18809, CG1888, CG1907, CG1998,
CG2004, CG2059, CG2201, CG2211, CG2691, CG2747, CG2865, CG2889, CG2901, CG2930, CG30015, CG30089, CG30091, CG30099, CG30105, CG30122, CG30183, CG3021, CG30389, CG30479, CG30496, CG3097, CG31038, CG31075, CG31121,
CG31145, CG31211, CG31223, CG31245, CG31279, CG31493, CG31522, CG31674, CG31743, CG31793, CG31808, CG31809, CG32119, CG32262, CG32320, CG32365, CG32369, CG32452, CG32512, CG32590, CG32645, CG32767, CG32813, CG32814, CG33111,
CG33144, CG33155, CG33298, CG33474, CG33523, CG33647, CG33932, CG33947, CG34021, CG34164, CG34299, CG34310, CG34347, CG34398, CG34417, CG34442, CG3638, CG3719, CG3726, CG3734, CG3788, CG3842, CG3909, CG3919, CG4174,
CG4198, CG42240, CG42258, CG4238, CG42524, CG42637, CG4267, CG42671, CG42673, CG42674, CG42694, CG42709, CG4297, CG43051, CG43110, CG43658, CG43693, CG43736, CG43796, CG43845, CG43954, CG44005, CG44013, CG44044, CG4496,
CG45218, CG46309, CG46311, CG46315, CG46319, CG46321, CG4678, CG4733, CG4734, CG4752, CG4970, CG5087, CG5273, CG5388, CG5541, CG5611, CG5721, CG5828, CG5890, CG5946, CG5953, CG5966, CG6040, CG6044, CG6051,
CG6094, CG6163, CG6231, CG6287, CG6293, CG6310, CG6329, CG6424, CG6479, CG6508, CG6656, CG6693, CG6770, CG6785, CG6847, CG6873, CG6961, CG7271, CG7296, CG7408, CG7694, CG7744, CG7985, CG8001, CG8004,
CG8034, CG8036, CG8086, CG8173, CG8180, CG8399, CG8414, CG8419, CG8490, CG8929, CG9003, CG9008, CG9114, CG9171, CG9500, CG9503, CG9547, CG9582, CG9896, CG9921, CG9932, Chc, Chd64, CheA56a, CheB38c,
cher, CHES-1-like, chic, chn, chrb, Cht2, cib, cic, clu, cnc, comm, comm2, CoRest, coro, Corp, corto, COX6B, COX7AL2, COX7C, COX7CL, Cph, cpo, Cpr, Cpsf160, CR10102,
CR30374, CR43142, CR44003, CrebA, CrebB, croc, crp, Csp, ct, Ctl2, ctrip, cwo, Cyp6v1, Cypl, D, D2hgdh, Dab, Dad, Daxx, dbr, Df31, Dfd, Dh44-R2, dhd, Dhit,
Diap1, Dic1, dikar, disco, disco-r, dlg1, dnc, Doc2, Dp1, Drep2, Drice, Drsl6, Dscam1, Dsp1, Duox, dup, Dyro, Dys, E(Pc), E23, E2f1, E5, ebd1, ec, EcR,
Egfr, eIF4A, eIF4E1, eIF4G2, eIF4H2, Eip63E, Eip74EF, Eip75B, Eip78C, Eip93F, elav, Elp6, emc, EMC1, EMC5, EMC7, en, eRF1, Esyt2, eyg, fabp, fand, FASN1, Fatp3, fax,
FBgn0003328, FBgn0004364, FBgn0014002, FBgn0015393, FBgn0021818, FBgn0026370, FBgn0033075, FBgn0035707, FBgn0036125, FBgn0037636, FBgn0038341, FBgn0050497, FBgn0086044, FBgn0086047, FBgn0259979, FBgn0261014, FBgn0264751, FBgn0265180, FBgn0265191, FBgn0266421, FBgn0266526, fend, FER, Fer2LCH, Fhos,
Fkbp14, fl(2)d, Flo2, Fmr1, fng, fog, FoxK, foxo, fray, Frl, fru, fs(1)h, ftz-f1, Fur1, fus, fz, fz2, fz3, Gadd45, galectin, Galphao, Gapdh2, Gbs-70E, gce, gcm,
Gdap2, Gdh, Gdi, geko, gem, Gfat2, Ggt-1, gish, GlcAT-S, glec, Gli, glob1, Glut1, Glut4EF, Glyp, Gpo1, GrlHz, gro, grp, Gs1, GstD1, GstD3, GstD4, GstE12, GstS1,
GstT3, gukh, Gyc76C, Gyf, H15, hang, hb, HDAC1, HDAC6, Hecw, Hel25E, Hers, Hex-A, Hexo2, hid, His-Psi:CR31614, His-Psi:CR33805, His1:CG33804, His2A:CG33865, HmgD, Hmgs, Hmt4-20, Hnf4, hoe1, Hph,
Hr3, Hr38, Hr4, Hrb98DE, Hrs, Hsc70-3, Hsc70-4, Hsf, Hsp22, Hsp70Ba, hth, hts, Idgf4, Idh, imd, Imp, Incenp, Indy, Inos, InR, insc, IntS6, inv, Inx3, IP3K1,
jar, jbug, JhI-21, JhI-26, jim, jing, Jupiter, jvl, kay, Kdm2, kdn, ken, kis, klar, kn, KrT95D, kst, kuz, l(1)G0469, l(2)k01209, l(3)73Ah, l(3)neo38, Lam, lama, lap,
larp, Lasp, lawc, lbe, lbl, LBR, lectin-46Ca, lilli, Lim1, Lime, lin-52, Liprin-gamma, Lk6, lmgA, lmgB, Lmpt, lncRNA:CR30055, lncRNA:CR31044, lncRNA:CR32027, lncRNA:CR32582, lncRNA:CR33987, lncRNA:CR34335, lncRNA:CR41352, lncRNA:CR43130, lncRNA:CR43285,
lncRNA:CR43287, lncRNA:CR43314, lncRNA:CR43459, lncRNA:CR43604, lncRNA:CR43626, lncRNA:CR43650, lncRNA:CR43686, lncRNA:CR43715, lncRNA:CR43899, lncRNA:CR43900, lncRNA:CR43945, lncRNA:CR43958, lncRNA:CR44016, lncRNA:CR44034, lncRNA:CR44146, lncRNA:CR44206, lncRNA:CR44299, lncRNA:CR44331, lncRNA:CR44352, lncRNA:CR44444, lncRNA:CR44447, lncRNA:CR44499, lncRNA:CR44589, lncRNA:CR44619, lncRNA:CR44713,
lncRNA:CR44714, lncRNA:CR44717, lncRNA:CR44760, lncRNA:CR44766, lncRNA:CR44773, lncRNA:CR44805, lncRNA:CR44842, lncRNA:CR44868, lncRNA:CR44895, lncRNA:CR44904, lncRNA:CR44938, lncRNA:CR44966, lncRNA:CR44974, lncRNA:CR44999, lncRNA:CR45168, lncRNA:CR45196, lncRNA:CR45265, lncRNA:CR45363, lncRNA:CR45364, lncRNA:CR45422, lncRNA:CR45433, lncRNA:CR45463, lncRNA:CR45530, lncRNA:CR45541, lncRNA:CR45552,
lncRNA:CR45564, lncRNA:CR45566, lncRNA:CR45599, lncRNA:CR45602, lncRNA:CR45609, lncRNA:CR45668, lncRNA:CR45681, lncRNA:CR45793, lncRNA:CR45805, lncRNA:CR45906, lncRNA:CR45962, lncRNA:CR46075, lncRNA:CR46090, lncRNA:CR46204, lncRNA:CR46258, lncRNA:CR46322, lncRNA:iab8, Lnpk, lola, lolal, Lpin, LpR1, LpR2, LRP1, LRR,
Lsd-2, LSm1, LysRS, lz, M7BP, mab-21, mam, mamo, mars, Mcr, Mct1, MCU, mdu, MED15, MED8, Mekk1, melt, Meltrin, Men, Men-b, Mes2, MESR4, Mettl3, mfr, MFS10,
MFS14, Mgat2, Mical, MICU3, mid, mino, mip40, mir-13a, mir-13b-1, mir-279, mir-282, mir-2c, mir-4949, mir-4950, mir-4955, mir-4962, mir-4968, mir-4977, mir-4978, mir-4985, mir-8, mir-9374, mir-9377, mirr, mkg-p,
Mkp3, Mks1, mlt, Mnr, Mnt, Mob2, Moca-cyp, Mocs1, mod(mdg4), Moe, mol, MP1, Mrm2, Mrp4, Mrp5, mRpL32, mRpL43, mRpL53, mRpS14, mRpS26, mrt, msi, Msp300, MsrA, mt:CoI,
mt:tRNA:Cys-GCA, mt:tRNA:Tyr-GTA, mtgo, mthl1, mthl5, Mtl, Muc18B, mud, mwh, Myc, Myd88, myo, Myo31DF, MYPT-75D, mys, N, Naam, NaCP60E, Naglu, nanos, Naprt, nclb, nebu, Nedd4, nej,
Nek2, neur, NFAT, Nmdar1, Nnf1a, Noa36, noc, nocte, Nost, Not1, Npc2b, Nrt, nrv1, nrv2, Nt5b, Nt5c, NT5E-2, Ntan1, NTPase, nub, nuf, numb, Nup205, Nup35, Oatp74D,
obst-I, oc, ogre, olf186-M, olf413, omd, Or74a, orion, osa, out, ovo, oys, p38b, Paics, Parg, path, Pax, PCB, Pcl, Pcyt1, Pdcd4, Pde11, Pde6, Pde8, pdgy,
Pdk1, pdm3, Pdp1, peb, Pebp1, pes, Pez, Pgk, PGRP-LE, ph-d, ph-p, Phae1, Pi3K21B, Picot, Piezo, Pino, Pits, pk, Pka-C1, Pka-R2, pkaap, Pkn, Pli, Plod, Plp,
pnr, pnt, pnut, pod1, PolD1, PolE1, Polr1D, prage, Prip, PRL-1, Prp16, Prps, ps, Psc, psq, pst, ptc, Ptp10D, Pu, puc, pum, Pur-alpha, Pus1, Pvf1, px,
pyd, qless, qsm, Rab5, Rab8, Rac2, Rack1, Raf, Rala, Rap1, RapGAP1, ras, raskol, rau, raw, Rbbp5, Rbp6, Rbp9, rdgB, rdgBbeta, rdx, Reg-5, REPTOR, Rgl, rgn,
rgr, Rh5, rhea, rho, Rho1, RhoGAP18B, RhoGAPp190, RhoGEF64C, RhoL, Rlb1, RN-tre, RNaseMRP:RNA, ro, Rok, rols, Root, rost, RpL10Ab, RpL17, RpL18A, RpL22, RpL3, RpL37-1, RpL7-like, RpL7A,
Rpp20, RpS19a, RpS28a, rt, Rtel1, Rtnl1, rudhira, S6KL, salm, Sam-S, Samuel, Sarm, sbb, Sc2, Scsalpha2, scyl, sd, sdt, sea, Sec61alpha, Sec61gamma, Sec63, Sema1a, Sema1b, Septin4,
SerRS-m, sesB, Set2, Sf3a2, Sfxn1-3, sgg, sgl, shep, Shmt, shn, shot, Shrm, side-II, sima, Sin3A, siz, skd, SKIP, sktl, SLC5A11, slgA, SLO2, slp2, sm, smash,
smg, smid, smp-30, SMSr, Smyd4-3, sn, sncRNA:430t, sncRNA:CR43701, SNF4Agamma, snk, snoRNA:185, snoRNA:2R:9445205, snoRNA:2R:9445410, snoRNA:CG31191-a, snoRNA:CG43051-a, snoRNA:Dek-a, snoRNA:hts-a, snoRNA:Me18S-A1806, snoRNA:Me18S-C1096, snoRNA:Me18S-C1366, snoRNA:Me18S-C1968, snoRNA:Me28S-C3227a, snoRNA:Me28S-C3227b, snoRNA:Me28S-G3081a, snoRNA:Me28S-U1848,
snoRNA:Or-aca4, snoRNA:Psi18S-176, snoRNA:Psi18S-525a, snoRNA:Psi18S-920, snoRNA:Psi28S-1153, snoRNA:Psi28S-1232, snoRNA:Psi28S-2179, snoRNA:Psi28S-2566, snoRNA:Psi28S-2622, snoRNA:Psi28S-3342, snoRNA:U3:54Aa, snoRNA:U3:54Ab, snoRNA:U3:9B, snRNA:7SKa, snRNA:LU, snRNA:U12, snRNA:U1:82Eb, snRNA:U1:95Ca, snRNA:U1:95Cc, snRNA:U4:39B, snRNA:U5:63BC, snRNA:U6:96Aa, snRNA:U6:96Ab, snRNA:U6:96Ac, snRNP-U1-70K,
snRNP-U1-C, SNRPG, sob, Sod3, soti, Sox102F, Sox14, Spag1, spen, spi, spin, Spn27A, Spn42Da, Spn88Ea, SPoCk, spri, sprt, Spt20, Sptr, spz, sqz, Src64B, SREBP, srp, stg,
Stt3A, stv, stwl, stx, Su(z)2, Svil, svr, Swip-1, Sxl, Synj, Syp, T48, TAF1C-like, Taf7, tai, Tailor, tal-1A, tal-2A, tal-3A, tal-AA, Tango11, tapas, tara, Targ1, Targ2,
TBC1D23, Tbp, Tdg, Tdrd3, tefu, Ten-m, Tep2, Tet, Thor, Timp, tio, tkv, Tl, Tlk, tmod, Tob, Tollo, Top1, tou, Tpst, Tpt, Traf4, trbl, Treh, Tret1-1,
Trf2, Trf4-1, trh, Trl, trn, tRNA:Ala-AGC-1-1, tRNA:Ala-AGC-2-1, tRNA:Ala-AGC-2-10, tRNA:Ala-AGC-2-11, tRNA:Ala-AGC-2-2, tRNA:Ala-AGC-2-4, tRNA:Ala-AGC-2-5, tRNA:Ala-AGC-2-6, tRNA:Ala-AGC-2-7, tRNA:Ala-AGC-2-9, tRNA:Ala-CGC-1-1, tRNA:Ala-CGC-1-2, tRNA:Ala-CGC-1-3, tRNA:Ala-TGC-1-1, tRNA:Ala-TGC-2-1, tRNA:Arg-ACG-1-1, tRNA:Arg-ACG-1-2, tRNA:Arg-ACG-1-3, tRNA:Arg-ACG-1-4, tRNA:Arg-ACG-1-5,
tRNA:Arg-CCT-1-1, tRNA:Arg-CCT-1-2, tRNA:Arg-CCT-1-3, tRNA:Arg-TCG-1-1, tRNA:Arg-TCG-2-1, tRNA:Arg-TCG-2-2, tRNA:Arg-TCG-2-3, tRNA:Arg-TCG-2-4, tRNA:Arg-TCG-3-4, tRNA:Arg-TCT-1-1, tRNA:Asn-GTT-1-1, tRNA:Asn-GTT-1-10, tRNA:Asn-GTT-1-2, tRNA:Asn-GTT-1-4, tRNA:Asn-GTT-1-5, tRNA:Asn-GTT-1-6, tRNA:Asn-GTT-1-7, tRNA:Asn-GTT-1-8, tRNA:Asn-GTT-1-9, tRNA:Asp-GTC-1-10, tRNA:Asp-GTC-1-11, tRNA:Asp-GTC-1-2, tRNA:Asp-GTC-1-3, tRNA:Asp-GTC-1-4, tRNA:Asp-GTC-1-5,
tRNA:Asp-GTC-1-6, tRNA:Asp-GTC-1-7, tRNA:Asp-GTC-1-9, tRNA:Asp-GTC-2-1, tRNA:Asp-GTC-3-1, tRNA:CR32123:Psi, tRNA:Cys-GCA-1-1, tRNA:Cys-GCA-1-2, tRNA:Cys-GCA-1-3, tRNA:Cys-GCA-1-4, tRNA:Cys-GCA-2-1, tRNA:Cys-GCA-3-1, tRNA:Gln-CTG-2-1, tRNA:Gln-CTG-2-2, tRNA:Gln-CTG-2-3, tRNA:Gln-CTG-2-4, tRNA:Gln-CTG-2-5, tRNA:Gln-CTG-3-1, tRNA:Gln-CTG-4-1, tRNA:Gln-TTG-1-2, tRNA:Glu-CTC-1-1, tRNA:Glu-CTC-2-1, tRNA:Glu-CTC-2-2, tRNA:Glu-CTC-2-3, tRNA:Glu-CTC-3-2,
tRNA:Glu-CTC-3-3, tRNA:Glu-CTC-3-4, tRNA:Glu-CTC-3-5, tRNA:Glu-CTC-3-6, tRNA:Glu-CTC-3-7, tRNA:Glu-CTC-3-8, tRNA:Glu-CTC-3-9, tRNA:Glu-CTC-5-1Psi, tRNA:Glu-TTC-1-1, tRNA:Glu-TTC-1-2, tRNA:Glu-TTC-1-3, tRNA:Glu-TTC-1-4, tRNA:Glu-TTC-1-5, tRNA:Glu-TTC-1-6, tRNA:Gly-GCC-1-1, tRNA:Gly-GCC-1-10, tRNA:Gly-GCC-1-11, tRNA:Gly-GCC-1-12, tRNA:Gly-GCC-1-13, tRNA:Gly-GCC-1-2, tRNA:Gly-GCC-1-3, tRNA:Gly-GCC-1-5, tRNA:Gly-GCC-1-6, tRNA:Gly-GCC-1-7, tRNA:Gly-GCC-1-8,
tRNA:Gly-GCC-1-9, tRNA:Gly-GCC-2-1, tRNA:Gly-TCC-1-1, tRNA:Gly-TCC-1-2, tRNA:Gly-TCC-1-3, tRNA:Gly-TCC-1-4, tRNA:Gly-TCC-2-1, tRNA:Gly-TCC-2-2, tRNA:His-GTG-1-1, tRNA:His-GTG-1-2, tRNA:His-GTG-1-3, tRNA:His-GTG-1-4, tRNA:His-GTG-1-5, tRNA:His-GTG-2-1Psi, tRNA:Ile-AAT-1-1, tRNA:Ile-AAT-1-2, tRNA:Ile-AAT-1-3, tRNA:Ile-AAT-1-4, tRNA:Ile-AAT-1-5, tRNA:Ile-AAT-1-6, tRNA:Ile-AAT-1-7, tRNA:Ile-AAT-1-8, tRNA:Ile-AAT-1-9, tRNA:Ile-AAT-2-1Psi, tRNA:Ile-TAT-1-1,
tRNA:Ile-TAT-1-2, tRNA:iMet-CAT-1-1, tRNA:iMet-CAT-1-2, tRNA:iMet-CAT-1-3, tRNA:iMet-CAT-1-4, tRNA:iMet-CAT-1-5, tRNA:iMet-CAT-2-1, tRNA:Leu-AAG-1-1, tRNA:Leu-AAG-1-2, tRNA:Leu-AAG-1-3, tRNA:Leu-CAA-2-1, tRNA:Leu-CAA-2-2, tRNA:Leu-CAA-2-3, tRNA:Leu-CAG-1-1, tRNA:Leu-CAG-1-2, tRNA:Leu-CAG-1-3, tRNA:Leu-CAG-1-4, tRNA:Leu-CAG-1-5, tRNA:Leu-CAG-1-6, tRNA:Leu-CAG-1-7, tRNA:Leu-CAG-1-8, tRNA:Leu-TAA-2-1, tRNA:Leu-TAA-4-1, tRNA:Leu-TAG-1-1, tRNA:Leu-TAG-1-2,
tRNA:Lys-CTT-1-1, tRNA:Lys-CTT-1-10, tRNA:Lys-CTT-1-11, tRNA:Lys-CTT-1-12, tRNA:Lys-CTT-1-13, tRNA:Lys-CTT-1-2, tRNA:Lys-CTT-1-3, tRNA:Lys-CTT-1-4, tRNA:Lys-CTT-1-5, tRNA:Lys-CTT-1-6, tRNA:Lys-CTT-1-7, tRNA:Lys-CTT-1-8, tRNA:Lys-CTT-2-1Psi, tRNA:Lys-TTT-1-1, tRNA:Lys-TTT-2-1, tRNA:Lys-TTT-2-4, tRNA:Met-CAT-1-1, tRNA:Met-CAT-1-2, tRNA:Met-CAT-1-3, tRNA:Met-CAT-1-4, tRNA:Met-CAT-1-5, tRNA:Met-CAT-2-1, tRNA:Phe-GAA-1-2, tRNA:Phe-GAA-1-3, tRNA:Phe-GAA-1-4,
tRNA:Phe-GAA-1-5, tRNA:Phe-GAA-1-6, tRNA:Phe-GAA-1-7, tRNA:Phe-GAA-1-8, tRNA:Pro-AGG-1-1, tRNA:Pro-AGG-1-3, tRNA:Pro-AGG-1-4, tRNA:Pro-AGG-1-6, tRNA:Pro-AGG-1-7, tRNA:Pro-CGG-1-1, tRNA:Pro-CGG-2-1, tRNA:Pro-CGG-2-2, tRNA:Pro-CGG-2-3, tRNA:Pro-CGG-3-1, tRNA:Pro-TGG-1-1, tRNA:Pro-TGG-1-2, tRNA:Pro-TGG-1-3, tRNA:Pro-TGG-1-4, tRNA:Pro-TGG-1-5, tRNA:SeC-TCA-1-1, tRNA:Ser-AGA-2-1, tRNA:Ser-AGA-2-2, tRNA:Ser-AGA-2-3, tRNA:Ser-AGA-2-4, tRNA:Ser-AGA-2-5,
tRNA:Ser-AGA-3-1, tRNA:Ser-AGA-3-2, tRNA:Ser-CGA-1-1, tRNA:Ser-CGA-1-2, tRNA:Ser-CGA-1-3, tRNA:Ser-CGA-1-4, tRNA:Ser-GCT-1-1, tRNA:Ser-GCT-2-1, tRNA:Ser-GCT-2-2, tRNA:Ser-GCT-2-4, tRNA:Ser-GCT-2-5, tRNA:Ser-TGA-1-1, tRNA:Ser-TGA-2-1, tRNA:Thr-AGT-1-1, tRNA:Thr-AGT-1-2, tRNA:Thr-AGT-1-3, tRNA:Thr-AGT-1-4, tRNA:Thr-AGT-1-5, tRNA:Thr-AGT-1-6, tRNA:Thr-AGT-1-7, tRNA:Thr-AGT-2-1, tRNA:Thr-CGT-1-2, tRNA:Thr-CGT-1-3, tRNA:Thr-TGT-2-1, tRNA:Thr-TGT-2-2,
tRNA:Thr-TGT-2-3, tRNA:Trp-CCA-1-1, tRNA:Trp-CCA-2-1, tRNA:Trp-CCA-2-2, tRNA:Trp-CCA-2-3, tRNA:Trp-CCA-2-4, tRNA:Trp-CCA-2-5, tRNA:Trp-CCA-2-6, tRNA:Tyr-GTA-1-1, tRNA:Tyr-GTA-1-2, tRNA:Tyr-GTA-1-3, tRNA:Tyr-GTA-1-4, tRNA:Tyr-GTA-1-5, tRNA:Tyr-GTA-1-6, tRNA:Tyr-GTA-1-7, tRNA:Tyr-GTA-1-8, tRNA:Tyr-GTA-2-1, tRNA:Val-AAC-1-1, tRNA:Val-AAC-1-2, tRNA:Val-AAC-2-1, tRNA:Val-AAC-2-2, tRNA:Val-AAC-2-3, tRNA:Val-AAC-2-4, tRNA:Val-CAC-2-1, tRNA:Val-CAC-2-2,
tRNA:Val-CAC-2-3, tRNA:Val-CAC-2-4, tRNA:Val-CAC-2-5, tRNA:Val-CAC-2-6, tRNA:Val-TAC-1-1, tRNA:Val-TAC-1-2, trol, Trp1, Trx2, TrxT, tsh, Tsp42Ed, Tsp42Ee, Ttc7, ttk, tud, tws, twz, tyn, UbcE2H, Ubi-p5E, Ubi-p63E, Ubqn, Ufd1, Ugt302C1,
Uhg1, Uhg5, unc-4, unc-5, ush, v, vari, Vha100-2, Vha14-1, Vha16-1, Vha68-2, Vinc, vir-1, Vps16B, Vps33B, Vps39, Vsx2, w, wapl, wech, wit, wnd, wrd, wun, wun2,
Xpd, Xrp1, yin, Ypel, yuri, Zasp52, zfh1, zfh2, Zip89B, Ziz, ZnT77C, zormin, zpg

Factor: cuff (cutoff)
